Organism: Homo sapiens
Source: Harmonizome dataset Sanger Dependency Map Cancer Cell Line Proteomics
Set type: cell line
Association: gene-cell line associations by differential expression of genes across cell lines
Measurement: protein expression by mass spectrometry

Higher abundance (98):
GLRX3, MDK, DNAJA1, CRACR2B, BAG1, ABRACL, ERP29, TAF6, UBE2K, FKBP5, HMGB1, ATXN3, MSN, UBAP2, LOC102723922, RXRA, IMPDH1, HSP90AA4P, TESC, MED4, AIP, ITM2C, VAMP8, TOP3A, LIG1,
SSB, NAPA, ZYX, KATNAL2, ZNF280C, VCP, POLE4, IRF2BP1, SMG9, ELAC2, HOMER3, URB1, TP53, NME7, PTPN13, POLR2C, CYTL1, KRT4, SF3B5, ATG4B, KEAP1, CD74, NUCLEOLIN, GRWD1, SUB1,
LAP3, TMSB4X, SBNO1, MFF, RILPL2, RAVER1, GSN, PYCARD, LSM8, AKAP10, RAB11B, RNF7, LAMB1, POLE3, MAPK14, UBL5, PVOP2, PLEKHA4, SMNDC1, ADI1, STK10, CST3, EIF3G, RGS19, PRCP,
DIAPH1, TSC22D4, MEPCE, NAA20, APPL2, LMNB1, STAT2, TRIM59, DNMT1, CALR, UBE2N, AAMP, ARSB, MTHFS, CCDC9, CDC37, MAN2B1, STRN4, GNB1L, CCM2, PIN1, RBBP7, TSPYL1

Lower abundance (99):
- ADAMTS2 (ADAM metallopeptidase with thrombospondin type 1 motif 2)
- AK9 (adenylate kinase 9)
- ANKS1B (ankyrin repeat and sterile alpha motif domain containing 1B)
- ARPC1A (actin related protein 2/3 complex subunit 1A)
- ATP1B1 (ATPase Na+/K+ transporting subunit beta 1)
- BEX4 (brain expressed X-linked 4)
- CACUL1 (CDK2 associated cullin domain 1)
- CCDC167 (coiled-coil domain containing 167)
- CCDC170 (coiled-coil domain containing 170)
- CD48 (CD48 molecule)
- CKAP4 (cytoskeleton associated protein 4)
- CLTC (clathrin heavy chain)
- CNTLN (centlein)
- CORO1B (coronin 1B)
- CTTN (cortactin)
- DHX33 (DEAH-box helicase 33)
- DLG1 (discs large MAGUK scaffold protein 1)
- DOCK7 (dedicator of cytokinesis 7)
- DPM1 (dolichyl-phosphate mannosyltransferase subunit 1, catalytic)
- DPYSL4 (dihydropyrimidinase like 4)
- FANCA (FA complementation group A)
- FLVCR1 (FLVCR choline and heme transporter 1)
- FMR1 (fragile X messenger ribonucleoprotein 1)
- FNDC3A (fibronectin type III domain containing 3A)
- GBP1 (guanylate binding protein 1)
- GNA13 (G protein subunit alpha 13)
- HINT2 (histidine triad nucleotide binding protein 2)
- HRAS (HRas proto-oncogene, GTPase)
- HTATIP2 (HIV-1 Tat interactive protein 2)
- KCTD15 (potassium channel tetramerization domain containing 15)
- KIF20B (kinesin family member 20B)
- KLC4 (kinesin light chain 4)
- KRT80 (keratin 80)
- L2HGDH (L-2-hydroxyglutarate dehydrogenase)
- LGALS3BP (galectin 3 binding protein)
- LIN7C (lin-7 cell polarity scaffold C)
- LMNB2 (lamin B2)
- LRRFIP2 (LRR binding FLII interacting protein 2)
- MAVS (mitochondrial antiviral signaling protein)
- MBOAT7 (membrane bound acylglycerophosphatidylinositol O-acyltransferase MBOAT7)
- MGME1 (mitochondrial genome maintenance exonuclease 1)
- MRPL18 (mitochondrial ribosomal protein L18)
- MRPL27 (mitochondrial ribosomal protein L27)
- MRPL50 (mitochondrial ribosomal protein L50)
- MRPS16 (mitochondrial ribosomal protein S16)
- MRPS18A (mitochondrial ribosomal protein S18A)
- MTCH2 (mitochondrial carrier 2)
- MYBBP1A (MYB binding protein 1a)
- NBAS (NBAS subunit of NRZ tethering complex)
- NOA1 (nitric oxide associated 1)
- NR4A2 (nuclear receptor subfamily 4 group A member 2)
- NUCB1 (nucleobindin 1)
- OSTC (oligosaccharyltransferase complex non-catalytic subunit)
- PDLIM2 (PDZ and LIM domain 2)
- PHYKPL (5-phosphohydroxy-L-lysine phospho-lyase)
- PKNOX1 (PBX/knotted 1 homeobox 1)
- PLCB3 (phospholipase C beta 3)
- POLR3C (RNA polymerase III subunit C)
- PPP1R12C (protein phosphatase 1 regulatory subunit 12C)
- PTPMT1 (protein tyrosine phosphatase mitochondrial 1)
- PVR (PVR cell adhesion molecule)
- PYCR1 (pyrroline-5-carboxylate reductase 1)
- PYGO2 (pygopus family PHD finger 2)
- RAB18 (RAB18, member RAS oncogene family)
- RAB2A (RAB2A, member RAS oncogene family)
- RAD51AP1 (RAD51 associated protein 1)
- RDH14 (retinol dehydrogenase 14)
- RPLP1 (ribosomal protein lateral stalk subunit P1)
- RSL24D1 (ribosomal L24 domain containing 1)
- SCARB2 (scavenger receptor class B member 2)
- SDR39U1 (short chain dehydrogenase/reductase family 39U member 1)
- SEC22B (SEC22 homolog B, vesicle trafficking protein)
- SEC62 (SEC62 preprotein translocation factor)
- SFXN1 (sideroflexin 1)
- SIM2 (SIM bHLH transcription factor 2)
- SLC25A24 (solute carrier family 25 member 24)
- SLC34A2 (solute carrier family 34 member 2)
- SLC4A7 (solute carrier family 4 member 7)
- SNTB2 (syntrophin beta 2)
- SNX4 (sorting nexin 4)
- STARD9 (StAR related lipid transfer domain containing 9)
- STX17 (syntaxin 17)
- SUN1 (Sad1 and UNC84 domain containing 1)
- SURF6 (surfeit 6)
- TBC1D9B (TBC1 domain family member 9B)
- TCN2 (transcobalamin 2)
- TGM3 (transglutaminase 3)
- TIMMDC1 (translocase of inner mitochondrial membrane domain containing 1)
- TIPIN (TIMELESS interacting protein)
- TMEM205 (transmembrane protein 205)
- TMEM9 (transmembrane protein 9)
- TMX3 (thioredoxin related transmembrane protein 3)
- TRRAP (transformation/transcription domain associated protein)
- TYSND1 (trypsin like peroxisomal matrix peptidase 1)
- U2SURP (U2 snRNP associated SURP domain containing)
- UFL1 (UFM1 specific ligase 1)
- WDR81 (WD repeat domain 81)
- ZBTB18 (zinc finger and BTB domain containing 18)
- ZFYVE1 (zinc finger FYVE-type containing 1)

Gene set: NB4
Link: https://cellmodelpassports.sanger.ac.uk/passports/SIDM00428
